Organism: Mus musculus
Source: miEAA, NPInter mature

microRNAs (3):
mmu-miR-19a-3p, mmu-miR-19b-3p, mmu-miR-331-3p

microRNA set: Gorasp2
